Disease: Carcinoid, Goblet Cell
Species: Homo sapiens
Database: DisGeNET, curated associations
UMLS: C0205695
Class: Neoplastic Process

Associated genes (22):
- MIR10A (microRNA 10a): score 0.30; CTD; 1 papers
- MIR127 (microRNA 127): score 0.30; CTD; 1 papers
- MIR136 (microRNA 136): score 0.30; CTD; 1 papers
- MIR146A (microRNA 146a): score 0.30; CTD; 1 papers
- MIR154 (microRNA 154): score 0.30; CTD; 1 papers
- MIR155 (microRNA 155): score 0.30; CTD; 1 papers
- MIR193A (microRNA 193a): score 0.30; CTD; 1 papers
- MIR222 (microRNA 222): score 0.30; CTD; 1 papers
- MIR224 (microRNA 224): score 0.30; CTD; 1 papers
- MIR30A (microRNA 30a): score 0.30; CTD; 1 papers
- MIR34B (microRNA 34b): score 0.30; CTD; 1 papers
- MIR34C (microRNA 34c): score 0.30; CTD; 1 papers
- MIR302D (microRNA 302d): score 0.30; CTD; 1 papers
- MIR369 (microRNA 369): score 0.30; CTD; 1 papers
- MIR370 (microRNA 370): score 0.30; CTD; 1 papers
- MIR409 (microRNA 409): score 0.30; CTD; 1 papers
- MIR410 (microRNA 410): score 0.30; CTD; 1 papers
- MIR511 (microRNA 511): score 0.30; CTD; 1 papers
- MIR432 (microRNA 432): score 0.30; CTD; 1 papers
- MIR494 (microRNA 494): score 0.30; CTD; 1 papers
- MIR487B (microRNA 487b): score 0.30; CTD; 1 papers
- MIR938 (microRNA 938): score 0.30; CTD; 1 papers
